# Positive Regulation of Fatty Acid Beta-Oxidation (GO:0032000)

Organism: Homo sapiens
Source: Enrichr library GO Biological Process 2026
Set type: genes annotated to a Gene Ontology biological process
Resource: http://www.geneontology.org/

Genes (9):
IRS1, PLIN5, IRS2, ABCD2, TWIST1, ABCD1, PPARA, MTLN, AKT2
